Organism: Homo sapiens
Source: Enrichr library BioPlex 2017
Set type: proteins that physically interact with the named protein or belong to its complex
Resource: http://bioplex.hms.harvard.edu/

Genes (13):
- AKAP11 (A-kinase anchoring protein 11)
- AP3B1 (adaptor related protein complex 3 subunit beta 1)
- CDC73 (cell division cycle 73)
- CWC22 (CWC22 spliceosome associated protein)
- DOCK4 (dedicator of cytokinesis 4)
- ELMO2 (engulfment and cell motility 2)
- FAM199X (family with sequence similarity 199, X-linked)
- GEMIN2 (gem nuclear organelle associated protein 2)
- MECOM (MDS1 and EVI1 complex locus)
- PRKAR1B (protein kinase cAMP-dependent type I regulatory subunit beta)
- UBR4 (ubiquitin protein ligase E3 component n-recognin 4)
- USP34 (ubiquitin specific peptidase 34)
- ZC3H18 (zinc finger CCCH-type containing 18)

Gene set: ERMAP
